Organism: Homo sapiens
Source: Human Phenotype Ontology gene annotations

Genes with this phenotype in their diseases (1):
- SMO (smoothened, frizzled class receptor): Curry-Jones syndrome (ORPHA:1553, frequent)

Further genes annotated to more specific terms (215):
ACAN, ACTB, ACTG1, ACVR1, ADA2, ADNP, ALG9, ALX4, ATP6V1B2, B3GALT6, B3GAT3, BCOR, BICRA, BMP2, BMPR1A, BMPR1B, BNIP1, BORCS8, BPNT2, BPTF, BRCA1, BRCA2, BRD4, BRIP1, CANT1,
CBFB, CHN1, CHST3, CHSY1, CILK1, CNOT1, COL2A1, CREBBP, CWF19L1, DACT1, DHX30, DLK1, DLX5, DNM1L, DVL1, DVL3, EED, EP300, ERCC4, ERI1, ESCO2, EXOSC2, EZH2, FAAP100, FANCA,
FANCB, FANCC, FANCD2, FANCE, FANCF, FANCG, FANCI, FANCL, FANCM, FGF10, FGF9, FGFR1, FGFR2, FGFR3, FIG4, FLNA, FLNB, FLVCR1, FZD2, G6PC3, GATA1, GATA4, GDF5, GDF6, GeneID:105804841,
GJA5, GJA8, GLI1, GLI3, GNAS, GPC3, GPC4, H3-3A, HDAC8, HEATR3, HNRNPR, HOXA13, HOXD13, HPGD, HYAL2, IFT56, IHH, INPPL1, INTU, KCNH1, KCNN3, KCTD1, KIF7, KNSTRN, LAMA5,
LEF1, LMBR1, MAD2L2, MAFB, MAN2C1, MAP3K7, MAU2, MED12, MEG3, MEGF8, MEIS2, MIR140, MSX2, NAA10, NIPBL, NOG, NONO, NSD1, NUP107, NXN, OFD1, OTUD6B, PACS1, PAH, PALB2,
PAN2, PCDHGC4, PCNT, PIGB, PIGF, PIK3CD, POGZ, PPP2R3C, PQBP1, PRKD1, PRKG2, PSMD12, PTCH1, PTEN, PUF60, PYCR2, RAB23, RAD21, RAD51, RAD51C, RBM8A, RBMX, RERE, RFWD3, RLIM,
RNU5B-1, ROBO1, ROR2, RPL11, RPL15, RPL18, RPL26, RPL27, RPL31, RPL35, RPL35A, RPL5, RPL8, RPL9, RPS10, RPS15A, RPS17, RPS19, RPS20, RPS24, RPS26, RPS27, RPS28, RPS29, RPS7,
RTL1, SALL1, SALL4, SATB2, SETBP1, SF3B2, SF3B4, SHH, SHMT2, SIAH1, SLC13A1, SLC26A2, SLC6A1, SLC6A11, SLX4, SMC1A, SMC3, SMOC1, SNIP1, SOX9, SRCAP, SUMF1, SUZ12, TBC1D24, TBX5,
TOP2B, TP63, TRIO, TRPM3, TSR2, TWIST1, UBAP2L, UBE2T, USP9X, VAC14, VPS35L, WNT5A, XRCC2, XYLT1, ZNF668

Phenotype: Abnormality of thumb phalanx
A structural anomaly of one or more phalanges of the thumb.
Identifier: HP:0009602
Synonyms: Abnormality of the thumb bones; Abnormality of thumb phalanges
Parent terms: is a Abnormal thumb morphology
Child terms with annotated genes: Triphalangeal thumb (74); Abnormality of the distal phalanx of the thumb (36); Abnormality of the proximal phalanx of the thumb (11); Triangular shaped thumb phalanx (1); Aplasia/Hypoplasia of the phalanges of the thumb (49); Duplication of thumb phalanx (62); Broad thumb (98)
